Organism: Homo sapiens
Source: DisGeNET, curated associations
Class: Neoplastic Process

Associated genes (25):
- BRAF (B-Raf proto-oncogene, serine/threonine kinase): score 0.31; CTD; 1 papers
- ACVR1 (activin A receptor type 1): score 0.30; CTD; 1 papers
- AR (androgen receptor): score 0.30; CTD; 1 papers
- ESR1 (estrogen receptor 1): score 0.30; CTD; 1 papers
- ESR2 (estrogen receptor 2): score 0.30; CTD; 1 papers
- FGFR1 (fibroblast growth factor receptor 1): score 0.30; CTD; 1 papers
- HGF (hepatocyte growth factor): score 0.30; CTD; 1 papers
- HIF1A (hypoxia inducible factor 1 subunit alpha): score 0.30; CTD; 1 papers
- KRAS (KRas proto-oncogene, GTPase): score 0.30; CTD; 1 papers
- MET (MET proto-oncogene, receptor tyrosine kinase): score 0.30; CTD; 1 papers
- MMP3 (matrix metallopeptidase 3): score 0.30; CTD; 1 papers
- MMP9 (matrix metallopeptidase 9): score 0.30; CTD; 1 papers
- NF1 (neurofibromin 1): score 0.30; CTD; 2 papers
- NOTCH1 (notch receptor 1): score 0.30; CTD; 1 papers
- NOTCH2 (notch receptor 2): score 0.30; CTD; 1 papers
- NTRK2 (neurotrophic receptor tyrosine kinase 2): score 0.30; CTD; 1 papers
- PTPN11 (protein tyrosine phosphatase non-receptor type 11): score 0.30; CTD; 1 papers
- NCOA3 (nuclear receptor coactivator 3): score 0.30; CTD; 1 papers
- LATS1 (large tumor suppressor kinase 1): score 0.30; CTD; 1 papers
- NDRG1 (N-myc downstream regulated 1): score 0.30; CTD; 1 papers
- DLL3 (delta like canonical Notch ligand 3): score 0.30; CTD; 1 papers
- HEY1 (hes related family bHLH transcription factor with YRPW motif 1): score 0.30; CTD; 1 papers
- HEY2 (hes related family bHLH transcription factor with YRPW motif 2): score 0.30; CTD; 1 papers
- LATS2 (large tumor suppressor kinase 2): score 0.30; CTD; 1 papers
- KIAA1549 (KIAA1549): score 0.30; CTD; 1 papers

Disease: Juvenile Pilocytic Astrocytoma
UMLS: C0280783
